Organism: Homo sapiens
Source: DisGeNET, all sources
Class: Disease or Syndrome

Score 0.1 to 0.3 (54):
- BACE1 (beta-secretase 1)
- MIR15B (microRNA 15b)
- FXN (frataxin)
- DNMT1 (DNA methyltransferase 1)
- GJB1 (gap junction protein beta 1)
- MPZ (myelin protein zero)
- RAB7A (RAB7A, member RAS oncogene family)
- AIFM1 (apoptosis inducing factor mitochondria associated 1)
- ERLIN2 (ER lipid raft associated 2)
- GDAP1 (ganglioside induced differentiation associated protein 1)
- TRPV4 (transient receptor potential cation channel subfamily V member 4)
- ALAD (aminolevulinate dehydratase)
- AR (androgen receptor)
- DST (dystonin)
- CACNA1A (calcium voltage-gated channel subunit alpha1 A)
- COMP (cartilage oligomeric matrix protein)
- CRAT (carnitine O-acetyltransferase)
- CTLA4 (cytotoxic T-lymphocyte associated protein 4)
- CYP27A1 (cytochrome P450 family 27 subfamily A member 1)
- TIMM8A (translocase of inner mitochondrial membrane 8A)
- DNASE1L3 (deoxyribonuclease 1L3)
- FUS (FUS DNA/RNA binding protein)
- HLA-DPA1 (major histocompatibility complex, class II, DP alpha 1)
- HLA-DPB1 (major histocompatibility complex, class II, DP beta 1)
- MPV17 (mitochondrial inner membrane protein MPV17)
- MT-ATP6 (mitochondrially encoded ATP synthase 6)
- NF2 (NF2, moesin-ezrin-radixin like (MERLIN) tumor suppressor)
- NOTCH3 (notch receptor 3)
- PEX1 (peroxisomal biogenesis factor 1)
- PEX6 (peroxisomal biogenesis factor 6)
- PLP1 (proteolipid protein 1)
- PRPS1 (phosphoribosyl pyrophosphate synthetase 1)
- PRTN3 (proteinase 3)
- PEX5 (peroxisomal biogenesis factor 5)
- TGFB1 (transforming growth factor beta 1)
- TNXB (tenascin XB)
- TOP3A (DNA topoisomerase III alpha)
- TTPA (alpha tocopherol transfer protein)
- VHL (von Hippel-Lindau tumor suppressor)
- XRCC4 (X-ray repair cross complementing 4)
- SLC12A6 (solute carrier family 12 member 6)
- SIGMAR1 (sigma receptor chaperone 1)
- TFG (trafficking from ER to golgi regulator)
- ARL6IP1 (ARL6 interacting reticulophagy regulator 1)
- VPS13A (vacuolar protein sorting 13 homolog A)
- PTPN22 (protein tyrosine phosphatase non-receptor type 22)
- SPTLC3 (serine palmitoyltransferase long chain base subunit 3)
- IARS2 (isoleucyl-tRNA synthetase 2, mitochondrial)
- TDP1 (tyrosyl-DNA phosphodiesterase 1)
- TWNK (twinkle mtDNA helicase)
- ALS2 (alsin Rho guanine nucleotide exchange factor ALS2)
- SLC52A2 (solute carrier family 52 member 2)
- SPG11 (SPG11 vesicle trafficking associated, spatacsin)
- PNPT1 (polyribonucleotide nucleotidyltransferase 1)

Score below 0.1, mostly text-mined (62):
- TNF (tumor necrosis factor)
- KIF1B (kinesin family member 1B)
- GCH1 (GTP cyclohydrolase 1)
- MUC1 (mucin 1, cell surface associated)
- MAD2L1BP (MAD2L1 binding protein)
- MFN2 (mitofusin 2)
- CCT4 (chaperonin containing TCP1 subunit 4)
- CAMKK2 (calcium/calmodulin dependent protein kinase kinase 2)
- CCT5 (chaperonin containing TCP1 subunit 5)
- ATL3 (atlastin GTPase 3)
- ACTG1 (actin gamma 1)
- AGRP (agouti related neuropeptide)
- AGT (angiotensinogen)
- ATF3 (activating transcription factor 3)
- KIF1A (kinesin family member 1A)
- CD14 (CD14 molecule)
- CCR5 (C-C motif chemokine receptor 5)
- CX3CR1 (C-X3-C motif chemokine receptor 1)
- EPHA5 (EPH receptor A5)
- FGFR3 (fibroblast growth factor receptor 3)
- GARS1 (glycyl-tRNA synthetase 1)
- GART (phosphoribosylglycinamide formyltransferase, phosphoribosylglycinamide synthetase, phosphoribosylaminoimidazole synthetase)
- UTS2R (urotensin 2 receptor)
- GPT (glutamic--pyruvic transaminase)
- IGF1 (insulin like growth factor 1)
- IGHMBP2 (immunoglobulin mu DNA binding protein 2)
- IL4 (interleukin 4)
- IL10 (interleukin 10)
- IL12B (interleukin 12B)
- CXCL10 (C-X-C motif chemokine ligand 10)
- KCNS1 (potassium voltage-gated channel modifier subfamily S member 1)
- MTHFR (methylenetetrahydrofolate reductase)
- MT-ND1 (mitochondrially encoded NADH dehydrogenase 1)
- P2RX4 (purinergic receptor P2X 4)
- PGF (placental growth factor)
- ABCB1 (ATP binding cassette subfamily B member 1)
- PMP22 (peripheral myelin protein 22)
- POLG (DNA polymerase gamma, catalytic subunit)
- CCL5 (C-C motif chemokine ligand 5)
- DDX39B (DExD-box helicase 39B)
- FZD3 (frizzled class receptor 3)
- AAAS (aladin WD repeat nucleoporin)
- MTMR2 (myotubularin related protein 2)
- ARTN (artemin)
- SLC33A1 (solute carrier family 33 member 1)
- LITAF (lipopolysaccharide induced TNF factor)
- DDX39A (DExD-box helicase 39A)
- NDRG1 (N-myc downstream regulated 1)
- SPTLC1 (serine palmitoyltransferase long chain base subunit 1)
- SLC7A9 (solute carrier family 7 member 9)
- SAMHD1 (SAM and HD domain containing deoxynucleoside triphosphate triphosphohydrolase 1)
- BSCL2 (BSCL2 lipid droplet biogenesis associated, seipin)
- FLVCR1 (FLVCR choline and heme transporter 1)
- RRM2B (ribonucleotide reductase regulatory TP53 inducible subunit M2B)
- ATL1 (atlastin GTPase 1)
- GJC2 (gap junction protein gamma 2)
- IGAN1 (IgA nephropathy)
- FGD4 (FYVE, RhoGEF and PH domain containing 4)
- FITM2 (fat storage inducing transmembrane protein 2)
- IFNL3 (interferon lambda 3)
- RAB7B (RAB7B, member RAS oncogene family)
- CCR2 (C-C motif chemokine receptor 2)

Disease: Sensory neuropathy
UMLS: C0151313
